# Human herpesvirus 1 (strain 17)

Organism: Homo sapiens
Source: Harmonizome dataset Virus MINT Protein-Virus Interactions
Set type: virus
Association: protein-virus associations from curated protein interaction studies
Measurement: association by literature curation

Genes (56):
- ADNP (activity dependent neuroprotector homeobox)
- BLM (BLM RecQ like helicase)
- BRCA1 (BRCA1 DNA repair associated)
- BTAF1 (B-TFIID TATA-box binding protein associated factor 1)
- CBL (Cbl proto-oncogene)
- CCND3 (cyclin D3)
- CHD3 (chromodomain helicase DNA binding protein 3)
- DDX42 (DEAD-box helicase 42)
- DEK (DEK proto-oncogene)
- EMD (emerin)
- GTF2I (general transcription factor IIi)
- HDAC2 (histone deacetylase 2)
- HDAC3 (histone deacetylase 3)
- HDAC4 (histone deacetylase 4)
- HDAC5 (histone deacetylase 5)
- HDAC7 (histone deacetylase 7)
- IMPDH2 (inosine monophosphate dehydrogenase 2)
- LMNA (lamin A/C)
- MCM2 (minichromosome maintenance complex component 2)
- MED17 (mediator complex subunit 17)
- MED29 (mediator complex subunit 29)
- MED8 (mediator complex subunit 8)
- MRE11 (MRE11 double strand break repair nuclease)
- MSH2 (mutS homolog 2)
- MSH3 (mutS homolog 3)
- MSH6 (mutS homolog 6)
- NAP1L1 (nucleosome assembly protein 1 like 1)
- PARP1 (poly(ADP-ribose) polymerase 1)
- PCNA (proliferating cell nuclear antigen)
- POLA1 (DNA polymerase alpha 1, catalytic subunit)
- POLR1A (RNA polymerase I subunit A)
- PPP1CA (protein phosphatase 1 catalytic subunit alpha)
- PRKDC (protein kinase, DNA-activated, catalytic subunit)
- PRPF19 (pre-mRNA processing factor 19)
- RAD50 (RAD50 double strand break repair protein)
- RBBP4 (RB binding protein 4, chromatin remodeling factor)
- RCOR1 (REST corepressor 1)
- RUVBL1 (RuvB like AAA ATPase 1)
- SF3B1 (splicing factor 3b subunit 1)
- SF3B3 (splicing factor 3b subunit 3)
- SH3KBP1 (SH3 domain containing kinase binding protein 1)
- SMARCA1 (SNF2 related chromatin remodeling ATPase 1)
- SMARCA4 (SWI/SNF related BAF chromatin remodeling complex subunit ATPase 4)
- SMARCA5 (SNF2 related chromatin remodeling ATPase 5)
- SMARCC1 (SWI/SNF related BAF chromatin remodeling complex subunit C1)
- SMARCC2 (SWI/SNF related BAF chromatin remodeling complex subunit C2)
- SMARCD1 (SWI/SNF related BAF chromatin remodeling complex subunit D1)
- SMARCE1 (SWI/SNF related BAF chromatin remodeling complex subunit E1)
- SMC1A (structural maintenance of chromosomes 1A)
- SUPT16H (SPT16 homolog, facilitates chromatin remodeling subunit)
- SYNCRIP (synaptotagmin binding cytoplasmic RNA interacting protein)
- USP7 (ubiquitin specific peptidase 7)
- WRN (WRN RecQ like helicase)
- XRCC4 (X-ray repair cross complementing 4)
- XRCC5 (X-ray repair cross complementing 5)
- XRCC6 (X-ray repair cross complementing 6)
